Organism: Sus scrofa
Source: Gene Ontology annotations
Aspect: biological process
Evidence codes: IEA electronic annotation

Genes annotated directly: involved in, IEA (5):
- B2M (beta-2-microglobulin)
- CUTA (cutA divalent cation tolerance homolog)
- CUTAL (cutA divalent cation tolerance like)
- GPHN (gephyrin)
- MTF1

Further genes annotated to more specific terms (120):
DAXX, MT4, MT2B, HSF1, AQP2, SLC11A1, RYR1, MICU2, MT1F, ATP13A2, CPNE8, HVCN1, SLC30A3, IL1A, ADAM9, NEK7, CPNE6, SLC30A2, HMOX1, CPNE1, MEF2A, WNT5A, ACO1, CASR, MT1D,
BMP6, MT-2B, CPNE4, HPCA, CPNE9, RYR2, SLC39A8, ADGRV1, CPNE2, CHP2, PDCD6, FXN, MT3, SLC13A5, KCNJ10, HAAO, CRHBP, TRPC3, MT1C, SLC25A13, KDSR, ATP7B, NEUROD2, SLC30A8, THBS1,
PAM, TRPM2, SMPD1, GLRA2, TRPV5, CLIC4, PRKAA2, FBP1, CAPN3, DLG2, RASAL1, GLRA1, CDH1, IQGAP1, FGG, ITPKC, CACNA1H, TIGAR, AQP1, PRND, MEF2C, SLC34A1, KCNIP3, SLC41A1, TF,
ABCB6, SLC25A24, ITPR3, IMPA2, TNNT2, LRRK2, KCNMB4, MICU3, KCNMB3, ITPKA, ADCY7, CPNE5, KCNMB2, HFE, KCNMB1, LOXL2, CPNE3, ACER1, A0A287AI89, KCNH1, SUMO1, TFR2, BNIP3, MT1E, KCNA1,
SLC25A39, MT1A, SLC13A2, ALOX15, ZNF658, CARF, PRKAA1, SEC31A, HAMP, DPEP1, HIF1A, PLSCR1, ZACN, ALOX5AP, TRPC1, SNCA, PPP3CA, PLCG2, VPS54, LOC102166944

GO term: response to metal ion
Any process that results in a change in state or activity of a cell or an organism (in terms of movement, secretion, enzyme production, gene expression, etc.) as a result of a metal ion stimulus.
Identifier: GO:0010038
Synonyms: response to metal
Parent terms: is a response to chemical
Child terms with annotated genes: response to iron ion (11); response to manganese ion (3); response to zinc ion (22); response to lithium ion (5); response to lead ion (2); response to cobalt ion (2); response to magnesium ion (6); response to potassium ion (5); response to cadmium ion (20); response to copper ion (20); response to mercury ion (4); response to calcium ion (56); cellular response to metal ion (85); stress response to metal ion (15)
